# Schinzel type phocomelia

Organism: Homo sapiens
Source: Rat Genome Database disease ontology annotations
Evidence codes: EXP inferred from experiment; IAGP association of genotype and phenotype

A syndrome characterized by severe malformations of upper and lower limbs, severely hypoplastic pelvis, and abnormal genitalia that has material basis in homozygous or compound heterozygous mutation in the WNT7A gene on chromosome 3p25.1.

Genes annotated directly (1):
- WNT7A (Wnt family member 7A): EXP from CTD; IAGP from ClinVar; IAGP from OMIM; 1 more

Identifier: DOID:0112181
Synonyms: AARRS; Al-Awadi/Raas-Rothschild/Schinzel phocomelia syndrome; Al-Awadi/Raas-Rothschild syndrome; Al Awadi Syndrome; Al Awadi Teebi Farag syndrome; aplasia/hypoplasia of limbs and pelvis
Parent terms: is a autosomal recessive disease; is a amenorrhea; is a syndrome; is a osteochondrodysplasia; is a Ectromelia
